Phenotype: decreased susceptibility to Herpesvirales infection induced morbidity/mortality
Species: Mus musculus
Database: Mouse Genome Informatics, Mammalian Phenotype annotations of single-gene genotypes
Description: decreased likelihood that an organism will display the expected moribund state caused by a Herpesvirales infection or from components of or toxins produced by a virus from this Order
Identifier: MP:0031025
Synonyms: increased resistance to Herpesvirales infection induced morbidity/mortality; reduced sensitivity to Herpesvirales infection induced morbidity/mortality
Parent terms: is a decreased susceptibility to viral infection induced morbidity/mortality; is a decreased susceptibility to Herpesvirales infection

Genes whose perturbation gives this phenotype (9):
- Ccdc50 (coiled-coil domain containing 50): Ccdc50<em2Gpt>/Ccdc50<em2Gpt> PMID:34453126
- Cd200r1 (CD200 receptor 1): Cd200r1<tm1Eakj>/Cd200r1<tm1Eakj> PMID:23082204
- Jchain (immunoglobulin joining chain): Jchain<tm1Jse>/Jchain<tm1Jse> PMID:10814580
- Khsrp (KH-type splicing regulatory protein): Khsrp<tm1.1Cyc>/Khsrp<tm1.1Cyc> PMID:21690298
- Klrk1 (killer cell lectin-like receptor subfamily K, member 1): Klrk1<tm1.1Bpol>/Klrk1<tm1.1Bpol> PMID:19631564
- Ncr1 (natural cytotoxicity triggering receptor 1): Ncr1<noe>/Ncr1<noe> PMID:22267813; Ncr1<tm1.1(icre)Viv>/Ncr1<tm1.1(icre)Viv> PMID:22267813
- Tlr2 (toll-like receptor 2): Tlr2<tm1Aki>/Tlr2<tm1Aki> PMID:14739339
- Tnfrsf10b (tumor necrosis factor receptor superfamily, member 10b): Tnfrsf10b<tm1Wnt>/Tnfrsf10b<tm1Wnt> PMID:15589175
- Usp49 (ubiquitin specific peptidase 49): Usp49<em1Gpt>/Usp49<em1Gpt> PMID:30943264
